PMC6023969 F6
Homo sapiens, Enrichr library PFOCR Pathways 2023

Study: PMC6023969
Set type: genes read from a pathway figure of a published paper
Resource: https://pfocr.wikipathways.org/

Genes (9):
AIM2, IL37, NLRC4, NLRP3, PYCARD, S100A9, TLR2, TLR3, TLR4
